GO Biological Process 2018
Organism: Drosophila melanogaster
Source: FlyEnrichr
Each entry lists genes annotated to a Gene Ontology biological process.

rRNA pseudouridine synthesis (GO:0031118): Nop10, Gar1, Nop60B, RluA-1, NHP2, RluA-2
regulation of double-strand break repair via homologous recombination (GO:0010569): RecQ5, Blm, Rtel1, Fign, Rev1, spn-A
nuclear envelope reassembly (GO:0031468): Ankle2, p47, CG42383, Lam, Ote
regulation of glucose metabolic process (GO:0010906): Sdhaf3, Hr96, sNPF, Rx, Gbs-70E, Nmda1, CG6495, CG4328
negative regulation of cell migration (GO:0030336): scb, CG44774, Sin3A, mys, Kat60, Pten, stl, Lrt
peptidyl-lysine trimethylation (GO:0018023): CG7889, CG5013, Wdr82, Set1, Su(var)205, CG3515, Hmt4-20
negative regulation of response to wounding (GO:1903035): Hibch, Cbp53E, Rtca, Pten, Rok, Csp
carnitine metabolic process (GO:0009437): Tmlh, whd, CG10814, CG5321, CG5265, CG5122, CRAT, CG14630
intraciliary retrograde transport (GO:0035721): Oseg6, Oseg4, btv, Oseg1, IFT43, rempA, CG3769
coenzyme A biosynthetic process (GO:0015937): Ppat-Dpck, Dpck, Ppcs, CG5828, Ppcdc, fbl
mRNA methylation (GO:0080009): Cmtr1, Mettl14, Mettl3, nito, fl(2)d, vir
7-methylguanosine mRNA capping (GO:0006370): Rnmt, Cmtr1, CG13197, aft, mRNA-cap
regulation of autophagy of mitochondrion (GO:1903146): CG6878, SREBP, mask, ago, Sod2, Drp1, Sod1
inner dynein arm assembly (GO:0036159): Dhc36C, Ccdc39, Dnali1, Dnaaf5, Zmynd10
mitochondrial fission (GO:0000266): Fis1, Pink1, Gdap1, Opa1, CG7772, fog, park, Drp1
oxidative phosphorylation (GO:0006119): wal, Etfb, Cyt-c-p, Etf-QO, CIA30, Suv3, Cyt-c-d
negative regulation of protein tyrosine kinase activity (GO:0061099): CG8060, krz, drk, Cbl, kek1, pcs
NAD metabolic process (GO:0019674): Nadk2, Nadsyn, cn, Mdh1, Naprt
response to nicotine (GO:0035094): Tao, Elal, CG8745, esg, phu
tryptophan metabolic process (GO:0006568): Ddc, CG9547, v, ry, cn
muscle cell fate determination (GO:0007521): CG9849, slou, N, how, tup
Wnt protein secretion (GO:0061355): Sec22, por, eca, p24-1, CHOp24, bai, opm, wls
R8 cell development (GO:0045463): Vps4, CadN2, CadN, N, Nct, seq
neuromuscular process controlling posture (GO:0050884): Trpgamma, Calx, Zmynd10, Tmc, iav, stum
kinetochore organization (GO:0051383): mars, Lis-1, asp, cid, Cenp-C, DCTN1-p150, Cam, Spc105R
body fluid secretion (GO:0007589): Dh31, Dh44, Lk, CapaR, trpl
regulation of mitotic cell cycle, embryonic (GO:0009794): Capr, CycA, Fmr1, stg, l(3)mbt, png, ben, nopo
detection of light stimulus involved in visual perception (GO:0050908): trp, Sdc, CarT, cac, Trpgamma, dlp, Fic, trpl
response to hydrogen peroxide (GO:0042542): fh, Cat, CatB, p38a, p38b
exocyst localization (GO:0051601): Cdc42, Sec6, Exo84, Sec3, aPKC
histone phosphorylation (GO:0016572): ball, borr, Tlk, JIL-1, Incenp, tefu, Cdc7, aurB
mitotic G2 DNA damage checkpoint (GO:0007095): Blm, Msh6, tefu, Cdk1, Dsor1, mre11, Tctp, nbs
phosphorylation of RNA polymerase II C-terminal domain (GO:0070816): Cdk9, Tfb4, Cdk12, Tfb1, mrn, hay
promoter clearance from RNA polymerase II promoter (GO:0001111): Cdk7, Ssl1, Tfb5, Tfb4, Tfb1, mrn, Xpd, hay
protein localization to kinetochore (GO:0034501): sw, Dhc64C, rod, Lis-1, cal1, Cenp-C, DCTN1-p150
protein localization to chromosome, centromeric region (GO:0071459): sw, Dhc64C, rod, Lis-1, cal1, Cenp-C, DCTN1-p150
ciliary basal body organization (GO:0032053): ana1, ana3, Cep135, Root, yuri
mitotic centrosome separation (GO:0007100): Klp67A, Cep135, nudE, Invadolysin, Klp61F, ncd, aurA
regulation of defense response to bacterium (GO:1900424): puf, Usp2, Charon, GILT1, GILT2, hemo, scny
cristae formation (GO:0042407): YME1L, Chchd3, Afg3l2, CG8531, QIL1, CG43327, CG43328, CG14929
